GeneRIF Biological Term Annotations
Organism: Homo sapiens
Source: Harmonizome
Statements describing functions of genes distilled from biomedical publications

## uncinate
Genes: BDNF, IL18

## sounds
Genes: COMT, DRD4

## perihilar
Genes: CDH2, EZR, FGFR4, S100P

## berry
A simple fruit (as a currant, grape, tomato, or banana) with a pulpy or fleshy pericarp. (BRENDA Tissue and Enzyme Source Ontology, BTO_0000119)
Genes: SLC2A2, SLC5A1

## hypopnea
breathing that is shallower and/or slower than normal (Mammalian Phenotype Ontology, MP_0001956)
Genes: CALCA, HBA1, HCRT, HTR2A, PTGS2, VEGFA

## moca
Genes: APP, DOCK3

## subtilisin
Genes: APOB, BACE1, LDLR, PCSK9, SREBF1, TPP2

## cephalopolysyndactyly
Genes: GCK, GLI3, IKZF1

## pps
Multiply innervated sensillum, composed of an anterior and a posterior sensillum, located on the floor of the larval pharynx. It is innervated by 3 or 4 neurons whose axons join an anteriorly directed bundle that joins the labral nerve. (Experimental Factor Ontology, EFO_0003397)
Genes: ATM, B3GLCT, CHEK2

## tibia
The shin bone: the inner and larger bone of the leg below the knee; it articulates with the femur and head of the fibula above and with the talus below. (BRENDA Tissue and Enzyme Source Ontology, BTO_0001252)
Genes: LCT, NF1, OXT, TBXT

## scd200
Genes: CD200, CD200R1, IL1B, RNASE3

## intraoperative
Genes: EPCAM, FOLR1, KLK3, MIR1-1, MIR1-2, VEGFA

## thie
Genes: ITGA4, PARK7

## condyle
Genes: IL11, IL6

## sas4
Genes: CPAP, PLK2

## moag4
Genes: SERF1A, SERF2

## mirna122
Genes: AGO2, MIR122

## vasculitic
Genes: AGER, HIF1A, HLA-DRB4, MMP2, VEGFA

## abpa
Genes: AMY1A, MBL2, MIR146A

## drb30101
Genes: HLA-DRB1, HLA-DRB3

## suit
Genes: SPTAN1, SPTBN1, TGM1

## mages
Genes: MAGEA1, MAGEA3

## the197
Genes: PRKACA, PRKACB

## macroalbuminuric
Genes: ACE, ADIPOQ, CCL2, FGF23, NPPB

## molars
Genes: EDA, MMP3

## dcmp
A pyrimidine 2'-deoxyribonucleoside 5'-monophosphate having cytosine as the nucleobase. (Chemical Entities of Biological Interest Ontology, CHEBI_15918)
Genes: CMPK1, IL10, POLH, POLK

## panitumumab
Genes: BRAF, HRAS, KRAS

## necrotising
Genes: MASP2, RANBP2

## drb4010101
Genes: HLA-B, HLA-C, HLA-DRB4

## pcas
Genes: AR, ELAVL1, ERBB2, MIR331

